Dehydration GSE3125
Homo sapiens, Enrichr library Disease Signatures from GEO up 2014

Study: GSE3125
Set type: genes differentially expressed in disease samples or models against controls
Resource: http://www.ncbi.nlm.nih.gov/geo/

Genes (300):
EXTL1, TXNRD2, LAMTOR3, STRAP, PITRM1, FBN1, PTDSS1, SLC6A1, TSPO, CTSS, FXYD5, SERPINF1, RGS5, GPR84, TOMM6, XRCC1, RRAS, CTNNA1, AVP, RAN, PRDX5, TEC, SMC6, L3MBTL2, BCLAF1,
PCCA, APOD, SNRPA1, SNRNP25, LAMTOR2, PDZRN3, RNF8, FYRD1, ACADVL, MINDY1, CNOT2, NFE2L2, CHURC1, RPS7, RAMP2, EBNA1BP2, MBD2, SURF2, MKKS, G0S2, PHYH, SLC30A6, EEF1D, BCCIP, GPX8,
BEX4, RPL17, PSMC2, RGS10, TOB2, GALP, VPS28, PECR, ANGPTL1, CCT2, VDAC2, GGT5, FKBP9, BAG1, ING1, POLR2L, CLPP, PRPSAP2, LAMTOR5, PHF3, MRPS11, TWNK, RPS11, PGP, ID1,
ANTKMT, TMBIM6, ATG16L1, LY6E, ASNS, DECR1, TNPO3, LAMP2, PLA1A, RPL22, SLC25A5, UPF2, TOMM7, BUD13, AURKAIP1, DBI, MGST1, LAPTM4B, RAB28, SH3KBP1, ACY3, ATP5PD, HMGB2, ELOC, MIF,
BGN, TSPAN6, SCARA3, POLE4, PSMB2, ATP1A2, LUM, TMX2, NDUFB4, LCN2, ST13, ANXA5, CCN2, CAVIN3, MDH1, ADGRL4, MRPL30, DDRGK1, PSMB6, SDF4, TM9SF1, SLC66A3, CCT5, ZDHHC4, MCCC2,
MRPL43, HEXB, LOX, DDX23, COX7A2, SPATS2L, SFT2D1, B2M, DCN, TPMT, NOSIP, S100A6, ERLIN2, VHL, CEP19, NOP16, MRPS23, FNTA, UBXN1, TRIB3, BCAP31, CYP27A1, CDCA7, LCMT1, EMCN,
STMN1, KRTCAP2, MRPL19, VPS53, CUEDC1, MRPS21, ERCC5, ELOVL1, TRMT112, RPLP0, SLC5A6, TIMM17A, MRPL46, FRMD8, FKBP3, RNPC3, HSD11B1, NDUFB11, SLC12A2, TXNDC12, SPRY1, H2AJ, GPX7, TXN, DHX38,
BACE2, CTSH, MED11, PTRHD1, CRYM, LAPTM5, ANO6, TAX1BP1, CSGALNACT2, CD14, TMEM192, ERRFI1, MRPS35, TUBB2A, ARPC3, PSMA4, F5, RPS28, PDE9A, SYS1, GMDS, IFITM3, PEBP1, CLTA, ACAT1,
ECH1, SRPX, RTN1, CD320, OSTF1, MGP, DRC3, SWAP70, CDCP1, IGBP1, KLF3, TEKT3, OXT, MAOB, IL17RA, FIBP, HYPK, NDUFB5, C12orf57, SLC39A1, TIFA, H2AZ1, POGLUT1, EIF3E, BRK1,
COX6A1, PSMA5, NDUFS2, ERH, RPL4, BOC, NME2, KRTCAP3, COL13A1, ALKBH7, EMP3, HSPB1, DBNL, PRMT5, RASA4, ANXA1, NDUFS7, PQBP1, NDUFA8, LGALS3BP, IFITM2, TSPAN3, BMPR1A, PHF5A, CD164,
POLR2J, IFT27, FKBP5, MSMP, NDUFB3, LXN, ACOX1, PHLPP1, BICD2, CRBN, AKAP8, PMP22, PSMD6, MSRB1, MRPS28, UNC50, TXNIP, POMGNT1, MRPS25, APRT, HTRA1, DPM3, TCP1, ARL3, FEZ2,
SPON1, ATP5MG, IFT20, NDUFB10, NDUFS8, BOD1, COPS9, RPL10A, PFDN1, GLA, PSME2, CHCHD2, FASTKD2, ARL6IP4, MRPL16, TSPAN8, CYCS, CENPK, ODC1, GTF2E2, SEPTIN4, NDUFA2, POLR2E, PLAAT3, LHX2
